Golgi calcium ion homeostasis
Sus scrofa, Gene Ontology annotations

Any process involved in the maintenance of an internal steady state of calcium ions within the Golgi apparatus of a cell or between the Golgi and its surroundings.

Identifier: GO:0032468
Synonyms: calcium ion homeostasis in Golgi; Golgi calcium ion concentration regulation; regulation of calcium ion concentration in Golgi; regulation of Golgi calcium ion concentration
Parent terms: is a intracellular calcium ion homeostasis
Aspect: biological process
Evidence codes: IBA biological aspect of ancestor

Genes annotated directly (1):
- TMEM165 (transmembrane protein 165): involved in, IBA
